system process
Rattus norvegicus, Gene Ontology annotations

A multicellular organismal process carried out by any of the organs or tissues in an organ system. An organ system is a regularly interacting or interdependent group of organs or tissues that work together to carry out a biological objective.

Identifier: GO:0003008
Synonyms: organ system process
Parent terms: is a multicellular organismal process
Child terms with annotated genes: muscle system process (304); circulatory system process (538); renal system process (138); respiratory system process (41); excretion (33); digestive system process (87); nervous system process (2577); endocrine process (49)
Aspect: biological process
Further genes annotated only to more specific terms: 3135
Evidence codes: IEA electronic annotation

Genes annotated directly: involved in, IEA (67):
Or51k1 Or51k7 Or51f2 Or51f4 Tbc1d9 Tbc1d9b F11r Or51ab3 Or51ag1 Or51b4 Or51f1g Or51af1 Or51l1 Or51aa2 Or51ac3 Bdkrb2 Or51a10 Or51p1 Or51a41 Or56b6b Or51a7 Or51l14 Or51r1 Or51e1 Or51g1
Or51f1f Or51b6b Or51h1 Or51v8b Or51q1d Or51g2 Or51a42 Or51f5 Or56a5 Or56b2b Or51h5 Olr59 Or51ah3 Or51k2 Or56b6 Or51t1 Or51d1 Or51v14 Or51i2 Or51a25 Or51v8 Or51b4b Or51a7b Or51i1 Or56b2
Or51f1 Htr4 AC107331.1 Or51f23c Tbc1d8 Or51a39 Or51a25bl1 Or56a3b Or51q1e Or51b17 Or51a25b Trpa1 Olr193 Or56b2k Or51q1 Or51s1 Or51b6
